GO term: ATP synthesis coupled electron transport
Species: Pseudomonas aeruginosa PAO1
Database: Gene Ontology annotations
Description: The transfer of electrons through a series of electron donors and acceptors, generating energy that is ultimately used for synthesis of ATP.
Identifier: GO:0042773
Parent terms: is a respiratory electron transport chain; part of oxidative phosphorylation
Aspect: biological process
Evidence codes: IBA biological aspect of ancestor; IEA electronic annotation

Genes annotated directly (2):
- coxB (cytochrome C oxidase subunit II): involved in, IBA
- cyoA (cytochrome o ubiquinol oxidase subunit II): involved in, IBA

Genes annotated directly: involved in, IEA (6):
- nuoN (NADH-quinone oxidoreductase subunit N)
- nuoG (NADH-quinone oxidoreductase subunit G)
- nuoK (NADH-quinone oxidoreductase subunit K)
- PA1056 (monovalent cation/H+ antiporter subunit D)
- nuoM (NADH-quinone oxidoreductase subunit M)
- nuoL (NADH-quinone oxidoreductase subunit L)
